# connective tissue development

Organism: Homo sapiens
Source: Harmonizome dataset GO Biological Process Annotations 2015
Set type: biological process

The progression of a connective tissue over time, from its formation to the mature structure. (Gene Ontology, GO_0061448)

Genes (43):
- AACS (acetoacetyl-CoA synthetase)
- ACAT1 (acetyl-CoA acetyltransferase 1)
- AMER1 (APC membrane recruitment protein 1)
- ARID5B (AT-rich interaction domain 5B)
- ARRDC3 (arrestin domain containing 3)
- ATF2 (activating transcription factor 2)
- BDH1 (3-hydroxybutyrate dehydrogenase 1)
- COL11A1 (collagen type XI alpha 1 chain)
- COL5A1 (collagen type V alpha 1 chain)
- COL9A1 (collagen type IX alpha 1 chain)
- COMP (cartilage oligomeric matrix protein)
- CREB5 (cAMP responsive element binding protein 5)
- CSF1 (colony stimulating factor 1)
- DGAT2 (diacylglycerol O-acyltransferase 2)
- DYRK1B (dual specificity tyrosine phosphorylation regulated kinase 1B)
- EBF2 (EBF transcription factor 2)
- FGL1 (fibrinogen like 1)
- FOXA2 (forkhead box A2)
- FOXD1 (forkhead box D1)
- FTO (FTO alpha-ketoglutarate dependent dioxygenase)
- ID2 (inhibitor of DNA binding 2)
- LEP (leptin)
- LRP5 (LDL receptor related protein 5)
- MKX (mohawk homeobox)
- MMP13 (matrix metallopeptidase 13)
- NAMPT (nicotinamide phosphoribosyltransferase)
- OXCT1 (3-oxoacid CoA-transferase 1)
- PAXIP1 (PAX interacting protein 1)
- PPARD (peroxisome proliferator activated receptor delta)
- RARA (retinoic acid receptor alpha)
- RARB (retinoic acid receptor beta)
- RORC (RAR related orphan receptor C)
- SCX (scleraxis bHLH transcription factor)
- SH3PXD2B (SH3 and PX domains 2B)
- SLC25A25 (solute carrier family 25 member 25)
- SLC39A13 (solute carrier family 39 member 13)
- SOX8 (SRY-box transcription factor 8)
- SPART (spartin)
- THBS1 (thrombospondin 1)
- THBS3 (thrombospondin 3)
- UMODL1 (uromodulin like 1)
- XBP1 (X-box binding protein 1)
- ZNF516 (zinc finger protein 516)

Link: http://amigo.geneontology.org/amigo/term/GO:0061448
